GO term: eating behavior
Species: Macaca mulatta
Database: Gene Ontology annotations
Description: The specific behavior of an organism relating to the intake of food, any substance (usually solid) that can be metabolized by an organism to give energy and build tissue.
Identifier: GO:0042755
Synonyms: eating behaviour
Parent terms: is a feeding behavior
Child terms with annotated genes: reduction of food intake in response to dietary excess (4)
Aspect: biological process
Evidence codes: IBA biological aspect of ancestor

Genes annotated directly (2):
- BSX (brain specific homeobox): involved in, IBA
- HCRT (hypocretin neuropeptide precursor): involved in, IBA

Further genes annotated to more specific terms (4):
- CNTN2 (contactin 2)
- GDF15 (growth differentiation factor 15)
- GFRAL (GDNF family receptor alpha like)
- GUCA2B (guanylate cyclase activator 2B)
